KDM3B-related intellectual disability-facial dysmorphism-short stature syndrome
Homo sapiens, Orphanet rare diseases and associated genes

A rare multiple congenital anomalies/dysmorphic syndrome characterized by mild or moderate intellectual disability, developmental delay, short stature and facial dysmorphism (long ears, prominant nasal tip, low columella, thin upper lip, broad mouth and prominent chin) due to KDM3B mutations. Neonatal feeding difficulties, childhood hypotonia, and behaviour problems were also reported in some patients.

Identifier: ORPHA:633004
Parent terms: is a Malformation syndrome with short stature; is a Multiple congenital anomalies/dysmorphic syndrome-intellectual disability; is a Genetic multiple congenital anomalies/dysmorphic syndrome-intellectual disability; is a Genetic malformation syndrome with short stature

Associated genes (1):
- KDM3B (lysine demethylase 3B): disease-causing germline mutation(s), PMID:30929739
